nose
Homo sapiens, Harmonizome dataset TISSUES Curated Tissue Protein Expression Evidence Scores

1a: The part of the face that bears the nostrils and covers the anterior part of the nasal cavity; broadly: this part together with the nasal cavity. 1b: The anterior part of the head at the top or end of the muzzle: snout, proboscis. 2: The vertebrate olfactory organ. (BRENDA Tissue and Enzyme Source Ontology, BTO_0000840)

Set type: tissue
Association: protein-tissue associations by integrating evidence from manual literature curation
Measurement: association by literature curation

Genes (16):
BPIFB1, DNAH10, S100A12, RPL37A, DNAH1, DNAH7, SCNN1D, DNAH6, DNAH11, UGT2A1, LCN1, DNAH9, DNAH3, SCNN1A, DNAH8, ZBTB14
